Organism: Homo sapiens
Source: Enrichr library Virus-Host PPI P-HIPSTer 2020
Set type: human proteins that interact, or are predicted to interact, with a virus or viral protein
Resource: http://phipster.org/

Genes (37):
- APP (amyloid beta precursor protein)
- ATM (ATM serine/threonine kinase)
- BAG3 (BAG cochaperone 3)
- BRCA1 (BRCA1 DNA repair associated)
- CD8A (CD8 subunit alpha)
- CDK2 (cyclin dependent kinase 2)
- CUL1 (cullin 1)
- EGFR (epidermal growth factor receptor)
- ELAVL1 (ELAV like RNA binding protein 1)
- EP300 (EP300 lysine acetyltransferase)
- FN1 (fibronectin 1)
- GRB2 (growth factor receptor bound protein 2)
- GSK3B (glycogen synthase kinase 3 beta)
- HOXD8 (homeobox D8)
- HSPA4 (heat shock protein family A (Hsp70) member 4)
- NPM1 (nucleophosmin 1)
- RB1 (RB transcriptional corepressor 1)
- RBL2 (RB transcriptional corepressor like 2)
- SFN (stratifin)
- SIRT1 (sirtuin 1)
- SMARCA5 (SNF2 related chromatin remodeling ATPase 5)
- SPTBN1 (spectrin beta, non-erythrocytic 1)
- SQSTM1 (sequestosome 1)
- SRC (SRC proto-oncogene, non-receptor tyrosine kinase)
- STAT1 (signal transducer and activator of transcription 1)
- STAT3 (signal transducer and activator of transcription 3)
- TADA2A (transcriptional adaptor 2A)
- TAP2 (transporter 2, ATP binding cassette subfamily B member)
- TP53 (tumor protein p53)
- TRIB3 (tribbles pseudokinase 3)
- TRIM28 (tripartite motif containing 28)
- VCAM1 (vascular cell adhesion molecule 1)
- YWHAB (tyrosine 3-monooxygenase/tryptophan 5-monooxygenase activation protein beta)
- YWHAG (tyrosine 3-monooxygenase/tryptophan 5-monooxygenase activation protein gamma)
- YWHAH (tyrosine 3-monooxygenase/tryptophan 5-monooxygenase activation protein eta)
- YWHAQ (tyrosine 3-monooxygenase/tryptophan 5-monooxygenase activation protein theta)
- YWHAZ (tyrosine 3-monooxygenase/tryptophan 5-monooxygenase activation protein zeta)

Gene set: Human parechovirus 8 3D
